Organism: Homo sapiens
Source: ChEA3 tissue library, ovary
Content: genes co-expressed with the factor in samples of this tissue

Co-expressed genes (300):
CPLANE1, ETV3L, BAZ2B, OR4A14P, TRAPPC3L, ZFP30, RPL21P32, MTND2P40, SETP11, FARSBP1, KIAA1143, AC092106.1, MTND1P34, ZNF849P, AC079248.1, ETF1P1, RP11-107K17.2, RP11-317B7.2, OR7E117P, AC009963.6, RP11-310H4.6, RP3-415N12.1, RP11-102M11.1, RP11-332O19.2, RP13-93L13.1,
HIGD1C, AL121657.4, RP11-5A11.2, THAP12P2, MTCO3P17, RP11-22B10.3, RPL5P18, RP11-204E4.4, SETP22, COX6CP8, RP11-2G17.1, RP11-42O15.2, RP11-18B3.3, BTBD10P2, BNIP3P29, HNRNPA1P73, RP11-481A20.10, DUTP2, ZNF736P8Y, NPM1P28, RAB41, AC005776.1, IL6STP1, AC006328.1, AC012005.2,
CTA-415G2.2, AC023128.2, FAM133CP, RP3-405J10.5, CTAGE11P, AC126544.4, CCDC30, RP11-484D2.3, TERF1P1, RP11-1074O12.1, PPATP1, RP11-257I8.1, HNRNPA1P37, AC139103.1, AC138517.6, RP11-359H18.2, HNRNPA1P11, RP11-1217F2.9, CTD-2083E4.5, AGGF1P3, POLR3C, HORMAD1, MPHOSPH8, RP6-24A23.6, GPX1P2,
RPL31P58, CBX3P5, RPL12P14, RP11-365O16.5, TLK1P1, PARP15, GMEB1, HNRNPKP3, ICE2, AC124914.3, RP11-365D23.4, HNRNPCP8, UBTFL9, RP11-478B9.3, ZNF507, CDCA3, ZNF44, MTND4P13, RPL21P129, HNRNPDP1, HNRNPA1P36, CNOT6LP1, ERMN, MTA3, AC004019.10,
NOTCH2NLA, RP11-474L11.5, IL33R, HNRNPA1P13, RPL31P7, SEPTIN14P12, RP11-302F12.2, RP11-927P21.5, SETP5, B3GAT2, RP11-536C10.3, RP11-382H24.2, KRABD2, PFN1P2, RPL12P4, FZD4, SCG3, SRD5A1, AC105402.2, AC007326.9, IKZF3, LSMEM1, AC008565.1, USP46, CUL4AP1,
GPR171, AP000866.1, KIF5B, RP11-744D14.1, SLC9A7, RNF144A, SEL1L2, TAS2R63P, IMMP1LP1, TAS2R19, RP11-193I22.2, RP11-729L2.2, GSX2, RP11-252O18.3, DCAF13P3, CEP44, CTAGE16P, CYP3A7-CYP3A51P, RP11-531F16.3, RP11-446E9.1, SETP3, HSPA8P18, RP11-9D8.1, N4BP2, RP11-58A17.2,
RPS10P3, SETP20, NTSR2, SERTAD4BP, DORIP1, THAP12P3, SPP2, COA1, SETP14, RP11-616M17.1, HAUS6P1, PBX1, KRTAP4-1, RPL5P17, VSX2, RPL17P26, FBXO22, DYNLT2, ZNF285, OPRD1, HSPA8P11, USP9YP21, RPS3AP46, IKZF2, RP11-557F20.2,
SETP21, CTC-463N11.1, E2F6P4, TYW3, SHISA9, RP11-673D15.8, LGI2, NEDD4, HSPA14, HNRNPA1P12, HNRNPA1P52, ADAP1, FAM241A, RPS13P2, RP11-56B16.2, CDK20, NF1P12, RPL17P20, MTND4LP5, RP4-714D9.4, RP11-673D15.9, FBXL2, HNRNPA1P43, CALM2P4, PDCL3P4,
RPL21P127, RHOXF2B, ANKRD12, RPS3AP39, ARF1P2, SLC25A52, ZNF85, C9orf152, POU5F2, CASP8AP2, SETSIP, RPS4XP13, SOD2, UBE2V1P2, OTUD3, TBC1D8B, RP11-47I22.4, CTD-2542C24.14, LDHAL6CP, ZNF92, RP11-561N12.2, RP11-114G11.3, CCDC13, RO60, SCAI,
CLCN5, RP11-1217F2.22, ANKRD62P1, FAM186A, TAS2R15P, NKAPP1, RPL7P14, SLC16A6P1, ZNF391, PLEKHA4, TBC1D12, RPS15AP10, NPHP3, RAB39A, RANBP17, EEF1A1P31, RP11-206F17.2, PSMD10P1, HSP90B3P, PARD3, OR7E33P, NDE1, RMI1, TSNAX-DISC1, FSD2,
VN1R81P, NPM1P48, MTND6P4, KCNJ6, NDUFB9P2, CSNK2A3, HNRNPA3P8, LHFPL5, ODF2L, RP1-190J20.2, RP11-488L18.4, ZNF354C, HMGB3P15, LDHBP2, RP11-39C10.1, RPS4XP1, ZNF98, KRT8P22, SLC38A6, MIPOL1, ZNF682, TRIM69, U91328.2, RP11-430L17.1, KDM6A,
MED6, OCLM, TTC21B, RP6-22P16.1, ABRAXAS1, PABIR3, ANGEL2, ZNF699, CFAP54, CCDC14, DPY19L2, PIGB, RP5-928E24.4, AP002962.1, FSIP2, CCDC144BP, HNRNPA1P15, IGSF5, THAP9, CEP83, UBE2Q2P6, KCNK2, FANCB, ZCCHC9, HDAC2

Transcription factor: ZNF37A (zinc finger protein 37A)
